Organism: Rattus norvegicus
Source: Rat Genome Database disease ontology annotations
Evidence codes: ISO sequence orthology

Genes annotated directly (1):
- Alpl (alkaline phosphatase, biomineralization associated): ISO from ClinVar PMID:10332035

Further genes annotated to more specific terms (6):
Acta2, Fbn1, Pole, Slc2a10, Smad3, Tgfbr1

Disease: Livedo Reticularis
A condition characterized by a reticular or fishnet pattern on the skin of lower extremities and other parts of the body. This red and blue pattern is due to deoxygenated blood in unstable dermal blood vessels. The condition is intensified by cold exposure and relieved by rewarming.
Identifier: DOID:9001467
Parent terms: is a peripheral vascular disease; is a Skin Manifestations; is a vascular skin disease
Child terms with annotated genes: Familial Thoracic Aortic Aneurysm 6 (5); Facial Dysmorphism, Immunodeficiency, Livedo, and Short Stature (1)
